GO term: oxidized purine nucleobase lesion DNA N-glycosylase activity
Species: Xenopus tropicalis
Database: Gene Ontology annotations
Description: Catalysis of the removal of oxidized purine bases by cleaving the N-C1' glycosidic bond between the oxidized purine and the deoxyribose sugar. The reaction involves the formation of a covalent enzyme-substrate intermediate. Release of the enzyme and free base by a beta-elimination or a beta, gamma-elimination mechanism results in the cleavage of the DNA backbone 3' of the apurinic (AP) site.
Identifier: GO:0008534
Synonyms: oxidized purine base lesion DNA N-glycosylase activity
Parent terms: is a oxidized base lesion DNA N-glycosylase activity
Child terms with annotated genes: 8-oxo-7,8-dihydroguanine DNA N-glycosylase activity (2)
Aspect: molecular function
Evidence codes: IEA electronic annotation

Genes annotated directly (1):
- ogg1 (8-oxoguanine DNA glycosylase): enables, IEA

Further genes annotated to more specific terms (1):
- mutyh (mutY DNA glycosylase)
